# PHF1 (PHD finger protein 1)

Organism: Homo sapiens
Source: ChEA3 tissue library, all tissues
Content: genes co-expressed with the factor in samples of this tissue

Co-expressed genes (300):
LMNTD2, RP11-578F21.4, FBRS, GOLGA6L7, RP11-566K19.5, GTF2IP20, RP11-404K5.2, GARIN5B, PRR30, GOLGA6L22, CSNK1G2, LELP1, RNF151, PCSK4, ACTL7B, TMCO5B, SRRM5, TBC1D28, TBATA, TSKS, FAM187B, RP11-104H15.12, GOLGA6L2, SPATA31F1, TMEM191A,
SPATA3, SLC6A10P, H1-7, TSSK6, OR2H1, CAPZA3, RP11-457D20.2, CCDC54, RP11-613H2.1, TTLL8, CCDC188, GOLGA6L10, BPIFA3, C20orf141, ZDHHC19, KIF2B, TNP1, LENG8, OR7E156P, TEX44, PRM1, C3orf22, GARIN3, PPP1R12C, GOLGA6D,
SMCP, DRICH1, C20orf173, LRCH4, UBL4B, AC130709.1, CFAP144P1, GARIN6, PPP1R2C, C10orf120, SPZ1, RP11-100G15.12, DNAJB8, RP11-360D2.1, HMGB4, SPATA31D1, TXNDC2, PRM2, SPACA4, TMEM31, C10orf62, TMEM191C, PRM3, SF1, RP11-1379J22.7,
SPATA31E1, CCDC185, FAM153A, CABS1, GOLGA6L5P, ODF1, RP11-798K23.3, UBQLN3, TCP11, MAPK8IP3, RTP5, GOLGA6B, SPEM2, RNF148, RP11-244K5.6, HLA-F, GOLGA6L6, SPANXN5, GTSF1L, BOD1L2, RP11-526D8.7, RNF133, RP11-848G14.5, SPPL2C, DUSP21,
CAMTA2, SPATA31D5P, CCDC9, TESK1, REXO1, MROH5, AP2A1, CTB-134H23.2, GARIN1B, HOMER2P2, ACSBG2, ZMYND15, FSCB, RP11-384K6.6, RP11-727F15.14, RARA, GOLGA2P6, SOFU1, CDK11A, PRNT, FAM209A, DNAJC4, RP11-114H24.2, SPATA31F2P, TPD52L3,
TBC1D3F, TBC1D3B, CLASRP, TMEM259, STPG3, RP4-816N1.8, ABC13-47488600E17.1, ADAM6, HOMER2P1, RP11-483E23.2, RNF44, RP11-974F13.5, TRIM42, PGK2, SMKR1, TPPP2, CIMAP1D, SPATA31C2, GOLGA8F, NPIPB4, ZNF513, RP11-291L22.9, GOLGA6L3P, CTC-441N14.4, IQCF4P,
ACTRT2, TRIM17, RP11-486O13.5, SPEM1, RP11-1023L17.2, PRSS37, LRTM3, CTA-246H3.8, OR7E101P, PHF7, TSSK3, KLF2, ELOA2, ZBTB47, TMCO2, ARHGEF1, FNDC8, GOLGA6L17P, SPATA31A1, SORBS3, TSSK2, TMEM191B, RP11-266L9.3, CALR3, OR11K1P,
NPIPB6, OR7E104P, PHF2, RP11-15B24.3, ZMIZ2, RP11-98J23.1, ASPDH, GOLGA8O, NEFHP1, SPANXN1, C21orf140, CIC, SPATA31A3, OXCT2, MS4A14, TMPRSS4, CRISP2, ACTL7A, NLRP1, ACKR5, RP11-206L10.2, SEPTIN4, TTC7A, EVX2, FAM193B,
CBY2, GOLGA6C, RNASEH1P2, GARIN1A, SPATA31C1, PACS1, ZSWIM2, JUND, RERE, TEKT5, H1-9P, PER1, TBC1D3G, TLE5, EML3, ANAPC2, TBC1D29P, MAN2C1, SPATC1, TBC1D3P2, SUMO1P1, SGSM2, SPATA31A5, HSFY1P1, PGGHG,
EVX1, WDTC1, ANKRD53, NPIPB7, UBE2U, NSUN4, SOX30, TEX38, NT5DC4, CCDC196, ZNF628, U51561.1, TBC1D26, RP11-24M17.5, HDAC11, ZNF646, DNAJB7, CYTH1, CCDC136, SUN2, ARHGAP45, GTF2IP12, ABCA7, C16orf78, CDK11B,
LRRC37A6P, TBC1D3P1, RP11-823P9.3, MLLT6, FAM209B, SNRNP70, RASGRP2, TBC1D3, UBQLNL, ULK1, ARHGAP4, GOLGA8K, CACNA1I, ST6GALNAC2, FAM229A, AC000095.12, USF2, MINK1, ZSWIM9, SYNGAP1, RP11-566K19.9, AKAP4, RP11-249L12.1, GARIN2, EEIG1,
ERICH2, MYH7B, ATXN7L3, TEX55, KMT2B, GRK2, FMNL1, AXDND1, TNK2, CRTC2, SIRPD, TMC6, FBXO39, CCDC187, HSPA1L, RP11-147L13.7, FCN1, TMEM63B, C22orf46P, MARCHF10, RP11-402G3.5, DNM2, RP11-91K8.4, AC026150.6, SBNO2
